# SU 4312 TTD 00011103

Organism: Homo sapiens
Source: Enrichr library DSigDB
Set type: genes related to a drug: targets, kinase assay hits, perturbation signatures and literature links
Resource: http://tanlab.ucdenver.edu/DSigDB/DSigDBv1.0/

Genes (14):
- ALDH1A1 (aldehyde dehydrogenase 1 family member A1)
- ATAD5 (ATPase family AAA domain containing 5)
- CBX1 (chromobox 1)
- EHMT2 (euchromatic histone lysine methyltransferase 2)
- LMNA (lamin A/C)
- MAPT (microtubule associated protein tau)
- MPHOSPH8 (M-phase phosphoprotein 8)
- NPC1 (NPC intracellular cholesterol transporter 1)
- PDGFRB (platelet derived growth factor receptor beta)
- RAB9A (RAB9A, member RAS oncogene family)
- SMN1 (survival of motor neuron 1, telomeric)
- SMN2 (survival of motor neuron 2, centromeric)
- TDP1 (tyrosyl-DNA phosphodiesterase 1)
- YWHAG (tyrosine 3-monooxygenase/tryptophan 5-monooxygenase activation protein gamma)
